# abnormal neural tube closure

Organism: Xenopus laevis
Source: Xenbase phenotype annotations

Abnormal neural tube closure.

Genes whose perturbation gives this phenotype (37):
- adam11.L (ADAM metallopeptidase domain 11 L homeolog): morpholino injection PMID:37766964
- adam11.S (ADAM metallopeptidase domain 11 S homeolog): morpholino injection PMID:37766964
- arhgef2.L (Rho/Rac guanine nucleotide exchange factor 2 L homeolog): mRNA injection PMID:38925637
- arhgef2.S (Rho/Rac guanine nucleotide exchange factor 2 S homeolog): mRNA injection PMID:38925637
- asxl3.L (ASXL transcriptional regulator 3 L homeolog): morpholino injection PMID:32132929
- cacna1h.L (calcium channel, voltage-dependent, T type, alpha 1H subunit L homeolog): morpholino injection PMID:26489462
- cacna1h.S (calcium channel, voltage-dependent, T type, alpha 1H subunit S homeolog): morpholino injection PMID:26489462
- cd63.L (CD63 molecule L homeolog): morpholino injection PMID:33274331
- clk1.L (CDC like kinase 1 L homeolog): morpholino injection PMID:33230114
- crim1.L (cysteine rich transmembrane BMP regulator 1 (chordin-like) L homeolog): morpholino injection PMID:22427856
- crim1.S (cysteine rich transmembrane BMP regulator 1 (chordin-like) S homeolog): morpholino injection PMID:22427856
- folr1.L (folate receptor alpha L homeolog): morpholino injection PMID:38388461
- fzd3.L (frizzled class receptor 3 L homeolog): morpholino injection PMID:34806749
- fzd3.S (frizzled class receptor 3 S homeolog): morpholino injection PMID:34806749
- itgb1.L (integrin subunit beta 1 L homeolog): morpholino injection PMID:22378637
- itgb1.S (integrin subunit beta 1 S homeolog): morpholino injection PMID:22378637
- mtss1.2.L (metastasis suppressor 1, gene 2 L homeolog): morpholino injection PMID:21471152
- mtss1.2.S (metastasis suppressor 1, gene 2 S homeolog): morpholino injection PMID:21471152
- myl9.L (myosin light chain 9 L homeolog): morpholino injection PMID:38925637
- myl9.S (myosin light chain 9 S homeolog): morpholino injection PMID:38925637
- otx2.L (orthodenticle homeobox 2 L homeolog): mRNA injection PMID:16169711
- otx2.S (orthodenticle homeobox 2 S homeolog): mRNA injection PMID:16169711
- pkdcc.L (protein kinase domain containing, cytoplasmic, gene 1 L homeolog): mRNA injection PMID:27209239
- pkdcc.S (protein kinase domain containing, cytoplasmic, gene 1 S homeolog): mRNA injection PMID:27209239
- pou5f3.2.L (POU class 5 homeobox 3, gene 2 L homeolog): mRNA injection PMID:22957893
- pou5f3.2.S (POU class 5 homeobox 3, gene 2 S homeolog): mRNA injection PMID:22957893
- sdr16c5.L (short chain dehydrogenase/reductase family 16C member 5 L homeolog): morpholino injection PMID:22291023
- sfrp2.L (secreted frizzled-related protein 2 L homeolog): mRNA injection PMID:27129770; morpholino injection PMID:27129770
- sfrp2.S (secreted frizzled-related protein 2 S homeolog): mRNA injection PMID:27129770; morpholino injection PMID:27129770
- shroom3.L (shroom family member 3 L homeolog): morpholino injection PMID:33500317
- smarca5.L (SNF2 related chromatin remodeling ATPase 5 L homeolog): mRNA injection PMID:16169710
- smarca5.S (SNF2 related chromatin remodeling ATPase 5 S homeolog): mRNA injection PMID:16169710
- sqstm1.L (sequestosome 1 L homeolog): morpholino injection PMID:26754771; mRNA injection PMID:26754771
- vangl2.L (VANGL planar cell polarity protein 2 L homeolog): mRNA injection PMID:12074560; mRNA injection PMID:34806749
- vangl2.S (VANGL planar cell polarity protein 2 S homeolog): mRNA injection PMID:34806749
- zic3.L (Zic family member 3 L homeolog): morpholino injection PMID:22285814
- zic3.S (Zic family member 3 S homeolog): morpholino injection PMID:22285814

Identifier: XPO:0131746
